Organism: Homo sapiens
Source: ChEA3 tissue library, osteoblast
Content: genes co-expressed with the factor in samples of this tissue

Co-expressed genes (300):
MYLK3, EPPIN, CCDC122, TOGARAM2, TPH2, ZNF483, SLC28A2, PPP5D1P, OLA1P3, TMPRSS4, NOPCHAP1, KLRD1, CCDC30, C4BPB, SLFN12L, CFAP221, ZNF383, STK33, ZNF891, AKR1B15, ZNF382, GALR1, ITK, NCMAP, ANKLE1,
RDH16, IGFL4, ADGRG2, RP11-169L17.3, IGSF6, ZNF670-ZNF695, PDE6A, RPAP2, CAPS2, NPAP1, HNRNPA1P54, CYB5R4, RP11-111M22.2, GSTO2, PTPN7, ZNF26, CTCFL, FGF13, HYKK, KIAA2012, AL023806.1, TMC2, YBX1P7, ANXA13, MTO1,
CCDC125, MCF2L2, GADL1, ADGRF1, RP11-719K4.7, RP11-346C16.6, ZNF675, APOL4, MYO15A, SLC14A2, FAM228B, DLEU1, HTN3, HCAR1, ACSM2A, ZNF506, FRK, KIR3DX1, HELB, ALOX12P2, IYD, UNC80, NDUFB9P1, FBXO15, EYS,
AC008072.1, ZNF385C, ACOXL, CFAP107, ATP9B, RP1-76C18.1, RP11-1023L17.2, ZNF429, RP11-124L9.2, HLA-DQA1, IKZF3, C12orf60, IBA57, ZNF850, MGAT4C, INSL6, ATP10B, SCIMP, HMGN1P12, TAC4, DNAJC19P6, SSTR2, HTN1, IQCF3, PLEKHD1,
ATXN3, CD6, RP11-188P8.3, ASB3, RP11-452D2.2, WDPCP, NUGGC, CHRNA7, ABHD12B, REL, AGBL1, CYB5R5, NCKAP1L, IGHVII-20-3, SLC16A10, INMT, FAM135B, LIN28A, ZBTB8B, GUSBP2, NIBAN3, ANKRD36BP2, TNFRSF9, REDIC1, DIPK2B,
ABHD1, NWD1, FAM47E, SIDT1, SLC3A1, ZNF430, RP11-526A4.1, DCDC1, POTEC, CCL16, SLC22A25, PRDM7, PCBD2, SLC35E3, CFAP69, FCRL5, SRGAP3, NPFFR1, ZNF273, TCEANC, KCNV1, ZNF519, EFCAB12, AL049794.1, AL596220.1,
ORC4, LRRC74B, TVP23A, LRRC57, RPS6KA5, GRAMD4P3, RORC, CYP1A2, MTRFR, DPY19L2P2, ABO, RNFT2, COX5BP3, ZNF766, SACK1F, MUC5B, ETFBKMT, SPN, USP8, ZNF554, SACK1A, ADGRD2, ASPA, ZNF774, CYP4F8,
TEX9, OPHN1, MIPOL1, LINC02898, SULT1C5P, RP11-307A17.2, NUBPL, ITGAX, ZNF445, SLC11A1, NOS1, ERVW-1, ZNF713, CFAP251, SLC27A5, METTL8, RPL21P122, CYP3A5, ASB4, MACC1, SMAD2, NRSN1, LILRB4, RP4-682E18.1, LST1,
ZNF431, STK31, CCDC169, MRPS17P1, FTO, LRTOMT, CFTR, SEC14L6, RP11-455G16.1, TMEM212, AP4S1, VWA5B1, SLC24A4, CYP4F11, HTRA4, ACSM2B, TCF23, GBP4, RP11-849H4.2, PCDHA4, ZKSCAN3, OR7D2, MOGAT3, SAG, GRHL2,
NLRC3, E2F3P2, KIAA1328, RP11-308D16.2, SPATA6L, RP11-10O17.1, FCRL3, FAM221A, OPRD1, CSMD3, ZBP1, PLIN5, AC109344.1, ZNF829, ZNF471, TMEM213, RP11-153I24.5, KLB, GAB2, RP11-153M7.3, FYB2, ZNF233, FER1L5, LYPD5, RP11-221H10.1,
ZNF611, SLC6A20, TMEM182, PATE4, KPNA5, SLC25A45, ARL17B, ZC3H11D, RP11-749H20.3, KRT18P1, RGR, KCNB1, TMEM45B, RP11-536C10.3, LY9, KYNU, TMEM236, CA5A, BMS1P17, GOLGA2P5, GLIPR1L2, MTPAP, TRAPPC2, FAM204A, MTFMT,
SIGLEC8, MYH7B, ZNF835, HP, RP5-1000K24.2, CASP16P, ADH4, RSU1P2, PTH2R, ZIK1P1, RP5-1063M23.3, MPV17L, SLC6A2, LRMDA, GULOP, RP11-234P3.4, CTD-2110K23.1, MTURN, EFCAB3, CDC20B, AP002962.1, IGKV1-33, RP11-116O11.2, CFAP92, H4C14

Transcription factor: ZNF19 (zinc finger protein 19)
